Organism: Homo sapiens
Source: Harmonizome dataset GeneRIF Biological Term Annotations
Set type: biological term
Association: gene-biological term associations from literature-supported statements describing functions of genes
Measurement: association by literature curation

Genes (226):
APOE, SOCS3, CCND1, CXADR, PLAUR, MAPK3, HMGB1, GSTP1, TGFA, CASP2, CRP, NFIC, GPNMB, CXCL8, HBP1, ATOH1, IGF1, NAMPT, WNT7A, BRAF, CALCA, TLR4, NFE2L2, HSPG2, LECT2,
TGFB1, TNFRSF12A, PEG10, RTN4, ADM, ITGA6, CCN2, BIRC5, ZNF37A, TNFSF10, BDNF, CRH, NANOG, CXCL12, MAP2K1, GDNF, MTOR, PDX1, SORBS1, AKT1, PROM1, F2, PAX2, NPPA, KAZALD1,
IL1RN, MAPK14, F13A1, AFP, CDH15, SIRT1, CLU, HSD11B1, MAP2K2, PLAU, DMBT1, RIPK2, KAT7, PRDX2, SERPINF1, MET, GLUL, AQP5, PTGS1, JUN, CAMP, GFER, ADAM10, IFNG, DYSF,
CASP6, SGK1, EPO, MSTN, CD9, GCG, PIK3CG, NDE1, HIF1A, COL2A1, EGFR, NEFH, STMN2, PTPRZ1, APAF1, MAPK1, IFRD1, IHH, VTN, CSPG4, JADE1, STAT3, NFKB1, STMN1, PPARG,
CRHR2, CNTF, CAV1, SET, IGF2, S100A8, SFTPA1, CASP3, KDM6B, GATA6, GSTO2, TP63, MYOD1, RUNX2, RRP8, PAX7, BMI1, KIT, SCN9A, MCAM, RTN3, TP53, PRDX1, CXCR4, G6PD,
IL1B, AGT, AURKA, ATF3, SHH, LTB, TCF7L2, SOX9, IGFBP5, LRP1B, GJA1, FMOD, PLEKHB1, SESN2, NTF3, PDGFRB, PRPH, IL22, CCR7, OCM, ELF4, SFTPD, TNFSF12, IL6, IGF1R,
ITGB4, RIT1, LEP, LUM, ADAM17, DPP4, FERMT2, RTN4R, PTGS2, APOA1, PAMR1, CXCL10, NGF, TIGAR, P4HTM, IL7, SMAD4, REG3A, CCN1, CDKN2A, DOCK3, NOTCH1, NREP, ATP6V0A2, FGF2,
MT-TL1, MYT1, NEWENTRY, CSF3, FCGBP, AREG, HGF, YAP1, LAMA1, VEGFD, STK11, CXCR3, BMP7, NRG1, LTBR, S100B, S100A1, CDKN1A, ALDH3A1, CD34, GAP43, ACKR3, VEGFA, NCK1, EGLN1,
TRIM33, CD44, TNIP2, HOXA13, ODAM, PAPPA, SESN1, LAMA3, OSM, FLT3LG, MMP9, BMP4, BMP2, CFTR, NGFR, APOA5, NES, VKORC1L1, PAX6, GNAS, FGF9, GHRL, PIM1, CTNNB1, DTNA,
BBC3

Set: regeneration
The regrowth of a lost or destroyed body part, such as an organ or tissue. (Gene Ontology, GO_0031099)
